Organism: Homo sapiens
Source: ChEA3 tissue library, skin
Content: genes co-expressed with the factor in samples of this tissue

Co-expressed genes (300):
TIE1, LMO2, MMRN1, GRAP, ANGPT2, CDH5, GIMAP8, RELN, ECSCR, ABCA4, HHIP, VWFP1, BCL6B, ERG, PECAM1, GIMAP1-GIMAP5, CETP, PKHD1L1, ROBO4, TAL1, ELAPOR2, DIPK2B, ICAM2, TM4SF18, AC112198.1,
TMEM235, FLT4, MFNG, OTOF, FAM124B, PLSCR4, ADGRF5, GPIHBP1, CAVIN2, EFEMP1, CD34, GIMAP4, NEXMIF, SHE, VWF, SOX17, GJA4, RAMP3, PTPRB, RP11-45H22.2, GIMAP6, PDE2A, BMP6, FGD5, GIMAP5,
SOX18, CALCRL, MYCT1, SH2D3C, PDGFB, RP11-318I4.2, GIMAP7, EGFL7, ESM1, EMCN, RP11-693N9.2, C1orf115, PTCHD3, RBFOX1, FLI1, KCNN3, GDF7, RP11-197O8.1, TSPAN12, ESAM, RP11-497J7.2, CLDN5, RP11-344N10.4, RPSAP68, ZNF711,
RAMP2, GMFG, CNTNAP3P2, ZMAT1, SEMA3G, APLN, CXXC4, DACH1, REEP1, MYLK2, ASXL3, ESRRG, HID1, EXOC6, DSCAML1, CYP2AC1P, MCTP1, FABP4, YPEL2, CNR1, CXCR4, TMEM88, S1PR1, GPR146, SEZ6L,
ZNF736, LONRF2, RP4-669B10.6, PIEZO2, RGS22, ZDHHC14, SLC30A3, CCM2L, MRPS36P4, FOXJ1, Z69890.1, RPL12P9, ZDHHC23, FAM13C, BMX, ZC3H6, RP11-1212A22.7, RABGAP1L, SCARF1, HOXD1, THSD7A, MYO3A, DRC5, NOS3, ELAVL4,
MAX, RP11-886H22.1, NRXN1, CSRNP3, XGY1, PSMA8, ALPK3, MYO15A, CIBAR2, L3MBTL4, CCL14, ATP2B3, IL3RA, TLL1, HEPACAM2, RP5-875O13.7, MTCO1P31, NFIB, GABRD, CCER2, USH2A, HCRTR1, CSMD1, CNTN2, RFX3,
KANK3, ANKDD1B, NFIA, TXNDC5, CYYR1, CCDC180, TPT1P3, SEMA3E, ADAD1, SETBP1, ENKUR, ITGA9, HMGB1P23, OR4C4P, ATOH1, RPEL1, MS4A12, LRRC70, AQP4, ZDHHC11B, GTF3AP1, KCNH7, IL2, RP11-583F24.6, RP11-213G2.3,
TDRD10, KMT2E, GAB1, CPLX2, CNTNAP3, KCND2, MYB, TMEM97P1, CTD-2012B7.1, NME8, GTF2IP1, KANSL1L, OR7E36P, CNTNAP3B, WDR49, LEPR, RP11-780M14.1, LAMP3, PRR29, OR7E37P, MS4A15, MRTFB, OTUD7A, RP3-400B16.2, MYZAP,
SPAG6, SLC5A7, MYO6, RP11-715G15.2, NEBL, SPRY1, KCTD12, RP11-326L17.1, RP5-1033H2.1, PRCD, LRGUK, CP, OR13C3, RAB3IP, ADGRL4, VN1R76P, TCF4, CTC-523E23.10, RP11-718L23.1, CENPUP2, RP11-101E5.7, RP1-263J7.2, TAC3, RLIMP2, CTD-2525I3.8,
RP6-60B16.1, CTD-2151A2.2, VDAC2P4, EXOC3L1, TRAV40, RP11-365D9.1, RP11-566K19.9, RP1-57E3.1, MARK2P10, NHLH1, RP3-407E4.3, HOOK3, ARHGEF9, RP11-788M5.3, RP11-434C1.6, KALRN, KRABD5P1, GRXCR1, ZFP14, LINC03052, FAM184A, NCAPGP2, FRG2EP, UBN2, DNAI4,
DNAAF1, ZSWIM5, C1QL2, CCDC30, TPT1P12, SHTN1, TMBIM7P, SFTPA1, NDRG4, MAP3K19, ANP32CP, UNCX, PRAMEF18, LRRC18, GKN3P, DNAH9, MTCO1P21, AC074367.1, ODF1, CFAP65, HIPK1, GSG1L2, THAP12P7, OR2W2P, ANKRD66,
DMD, PARP11, RNFT1P2, POU4F2, CCL15-CCL14, PTPRT, RP11-486E2.1, EPB41L4A, AC114783.1, KIR2DL4, RPL21P54, SLC26A7, UQCRFS1P3, SORBS2, NANOGP4, CARD8, HNRNPDP1, DYSF, RP11-129G17.2, PGAP1, CYP2C8, RP3-382I10.2, AC114812.9, ALMS1, ATAD2B

Transcription factor: PROX1 (prospero homeobox 1)
